ZSCAN31 (zinc finger and SCAN domain containing 31)
Homo sapiens, ChEA3 tissue library, lung

Content: genes co-expressed with the factor in samples of this tissue

Co-expressed genes (300):
LNX2, ZNF638, WDR31, ARGFXP1, H4C1, OSBPL10, NPHP1, ZNF781, ZFR2, SHF, GNPTAB, VPS50, ARGFX, GTF2IRD2, SIAE, MARCKSL1P2, OCLN, AMT, ACSF2, PTCH2, H2BC3, KCNMB4, RP11-535I24.2, H4C11, H4C2,
LMO3, FKRP, TTI2, H3P4, S1PR3, C1orf116, EPHA3, YEATS2, H3C12, ZNF277, H4C9, ARHGEF38, ATP5PD, C5orf63, ZNF3, H2AC12, CDKL2, PCDHGB8P, PATJ, ISCA1, H2AC7, RP13-213K19.1, DBP, RP3-363L9.1, MATCAP2,
OR51E2, AC098614.2, ZNF623, CTC1, DAGLB, E2F3P2, TCF7L1, RP11-206P5.2, TSPAN10, U91328.2, ST8SIA1, CDC5L, ZDHHC21, STK32A, H4C13, ENPP5, MYO6, RTCA, KLHL2, ANK3, NPAP1P3, SACK1A, H3C15, H3C14, H3C13,
ARSD, BLTP3A, AC111200.2, TCEA3, LHX9, MAPK9, SAMD12, PLCD4, CTD-2369P2.10, ATP13A4, VEZT, RPS6P12, USP54, MPZL2, MSLN, ANKRD30B, BRINP1, CCDC24, SCEL, MIGA1, KCNQ3, DACT3, AC024067.1, POMZP3, ESRP2,
HLCS, AHCYL2, SEC22A, RP1-62D2.4, MKRN5P, ACOXL, RP4-809F18.1, SORBS2, DDX25, MALL, FMO5, AZU1, XYLT2, NAPSA, KIAA0586, ZNF90P3, MICA, PLEKHJ1, NDUFB1, CCL16, SMIM14, SPAG7, CNMD, CD46, PRRG4,
DPP9, MACC1, PARM1, MRTFB, TMEM33, MPP7, MECOM, BRIX1, NEK4, FOLR1, SAPCD2P2, H2BC10, H4C6, CYP4Z1, GGT6, SULT1C2, H2AC4, CDC42BPA, H3C3, NDNF, KY, H2BC11, MUC1, PPP4R3B, AP5M1,
PIGR, ATP7A, XPR1, FAM20A, GPR137C, MAOA, HES7, LGR6, H2BC27P, ICA1L, AKIP1, BLCAP, DNAJB14, ZP2, ZNF354B, TUBD1, MAGI3, RP11-255H23.2, ZBTB41, MSLNL, SLC15A2, RIMBP3B, GCNT2, DDX19A, CEACAM6,
AC098592.7, H4C14, YBX1P7, GRAMD4P5, DNAL1, STX19, RP5-874C20.6, ADGRF5, ESR1, TMEM130, H2AC15, CPT2, PHKBP2, TMEM120B, DAND5, AP000721.4, F11R, TLR3, RP11-629P16.1, RP11-210L7.1, HOPX, RREB1, ACSL5, MUC21, AC002314.4,
ENTPD3, TOR3A, ZSCAN5A, RP11-91A18.1, CLINT1, AC002075.3, ZNF500, RRM2B, ATP11A, EPHX1, ZNF835, UNC13B, AHR, PGPEP1, ARRDC3, RP11-229P13.2, IGHV1-14, SFTA2, MEGF9, DUSP21, GNA14, PRMT7, ROS1, GRAMD2A, RNASE1,
ZNF254, D2HGDH, ZNF385B, ZNF484, H2BC17, THNSL2, OPRK1, NGRN, AQP3, PRR15L, RP11-570L14.1, MCCC1, LASP1NB, ZBTB37, BMP3, TMEM107, CAPN8, GPR160, NDRG3, VWA2, GREB1, PRSS8, RP11-408E1.1, ANKRD62, CDCA4P1,
SGSM2, ITGB6, FCHO2, TEDDM1, NBEAL1, VENTX, GLCCI1, CYP4Z2P, FNIP2, LRP2BP, RP11-315D13.1, H2AC8, SNX30, RPL7L1, SLC28A2, RP11-577N1.2, ZNF587, ARHGAP40, MAPK12, H4C4, TNFSF15, RP11-767L7.2, BPNT1, TENT5A, SERAC1,
ODAPH, EPB41L5, SH3RF1, INTS10, TTC3P1, XIAP, IRX5, RP11-473P24.2, ELOA3BP, SUSD2, MMP28, MYO5C, BAG4, SYAP1, GPD1L, KCNS3, RORC, H2BC5, CTD-2033D24.2, CABYRP1, RBM47, MTMR9LP, CCDC186, H2BC2P, RP11-156J23.1
